Defective ACTH causes Obesity and Pro-opiomelanocortinin deficiency (POMCD)
Homo sapiens, miEAA, miRPathDB Reactome mature

microRNAs (1):
hsa-miR-488-3p
